Vitamin B Deficiency
Rattus norvegicus, Rat Genome Database disease ontology annotations

A condition due to deficiency in any member of the VITAMIN B COMPLEX. These B vitamins are water-soluble and must be obtained from the diet because they are easily lost in the urine. Unlike the lipid-soluble vitamins, they cannot be stored in the body fat.

Identifier: DOID:9002785
Synonyms: Vitamin B Deficiencies
Parent terms: is a Avitaminosis
Child terms with annotated genes: vitamin B12 deficiency (21); thiamine deficiency disease (7); folic acid deficiency anemia (3); pyridoxine deficiency anemia (1); choline deficiency disease (3); pellagra (1); hyperhomocysteinemia (57)
Evidence codes: IEP expression pattern

Genes annotated directly (4):
- Agxt (alanine--glyoxylate aminotransferase): IEP PMID:12544342
- Cbs (cystathionine beta synthase): IEP PMID:15845641
- Mthfr (methylenetetrahydrofolate reductase): IEP PMID:15845641
- Mtr (5-methyltetrahydrofolate-homocysteine methyltransferase): IEP PMID:15845641

Further genes annotated to more specific terms (81):
- Tln1 (talin 1)
- Atp1a2 (ATPase Na+/K+ transporting subunit alpha 2)
- Igf1 (insulin-like growth factor 1)
- Tenm4 (teneurin transmembrane protein 4)
- Ahcy (adenosylhomocysteinase)
- Gpx1 (glutathione peroxidase 1)
- Mmachc (metabolism of cobalamin associated C)
- Cubn (cubilin)
- Amn (amnion associated transmembrane protein)
- Serpina1 (serpin family A member 1)
- Cth (cystathionine gamma-lyase)
- Cblif (cobalamin binding intrinsic factor)
- Tkt (transketolase)
- Timp1 (TIMP metallopeptidase inhibitor 1)
- F2 (coagulation factor II, thrombin)
- Lmbrd1 (LMBR1 domain containing 1)
- Cxcl3 (C-X-C motif chemokine ligand 3)
- Dnmt3l (DNA methyltransferase 3 like)
- Tnf (tumor necrosis factor)
- Qprt (quinolinate phosphoribosyltransferase)
- F10 (coagulation factor X)
- Gria1 (glutamate ionotropic receptor AMPA type subunit 1)
- Hcfc1 (host cell factor C1)
- Dyrk1a (dual specificity tyrosine phosphorylation regulated kinase 1A)
- Ece1 (endothelin converting enzyme 1)
- Avp (arginine vasopressin)
- Ngf (nerve growth factor)
- Pycard (PYD and CARD domain containing)
- Fbn1 (fibrillin 1)
- Gnmt (glycine N-methyltransferase)
- Casp1 (caspase 1)
- Tcn2 (transcobalamin 2)
- Apoe (apolipoprotein E)
- Ptgs2 (prostaglandin-endoperoxide synthase 2)
- Gfap (glial fibrillary acidic protein)
- Thap11 (THAP domain containing 11)
- Mbd2 (methyl-CpG binding domain protein 2)
- Mmadhc (metabolism of cobalamin associated D)
- Il1b (interleukin 1 beta)
- Fos (Fos proto-oncogene, AP-1 transcription factor subunit)
- Mmp9 (matrix metallopeptidase 9)
- Pkhd1 (PKHD1 ciliary IPT domain containing fibrocystin/polyductin)
- Calr (calreticulin)
- Bche (butyrylcholinesterase)
- Tbce (tubulin folding cofactor E)
- Prdx1 (peroxiredoxin 1)
- Krtap10-1 (keratin associated protein 10-1)
- Mtrr (5-methyltetrahydrofolate-homocysteine methyltransferase reductase)
- Grin2b (glutamate ionotropic receptor NMDA type subunit 2B)
- Cxcl6 (C-X-C motif chemokine ligand 6)
- Polg (DNA polymerase gamma, catalytic subunit)
- Grin2a (glutamate ionotropic receptor NMDA type subunit 2A)
- Cd40lg (CD40 ligand)
- G6pd (glucose-6-phosphate dehydrogenase)
- Tsen54 (tRNA splicing endonuclease subunit 54)
- Atp1a1 (ATPase Na+/K+ transporting subunit alpha 1)
- Ccl2 (C-C motif chemokine ligand 2)
- Cfl1 (cofilin 1)
- Abcd4 (ATP binding cassette subfamily D member 4)
- Sod2 (superoxide dismutase 2)
- Des (desmin)
- F12 (coagulation factor XII)
- Cd40 (CD40 molecule)
- Icam1 (intercellular adhesion molecule 1)
- Aire (autoimmune regulator)
- Cxcl1 (C-X-C motif chemokine ligand 1)
- Pomc (proopiomelanocortin)
- Agt (angiotensinogen)
- Dnmt1 (DNA methyltransferase 1)
- Per3 (period circadian regulator 3)
- Slc46a1 (solute carrier family 46 member 1)
- F8 (coagulation factor VIII)
- Snrnp200 (small nuclear ribonucleoprotein U5 subunit 200)
- Gpx3 (glutathione peroxidase 3)
- Fut2 (fucosyltransferase 2)
- Nppb (natriuretic peptide B)
- Pon1 (paraoxonase 1)
- Dhfr (dihydrofolate reductase)
- Slc19a2 (solute carrier family 19 member 2)
- Mybpc3 (myosin binding protein C3)
- Ednra (endothelin receptor type A)
